Organism: Homo sapiens
Source: Harmonizome dataset CCLE Cell Line Gene Expression Profiles
Set type: cell line
Association: gene-cell line associations by differential expression of gene across cell lines
Measurement: gene expression by microarray

High expression (287):
GAST, MC3R, VPS13D, PKD1L2, EPC1, OR5P2, GOSR2, KLK5, MAVS, CDC27, LIPA, STAC, TAB3, RSPH3, PGAP2, CPSF1, TMEM139, MUC16, CFAP92, FAT3, OSR2, MLLT6, NEK11, C6orf47, RYK,
CRISP3, GABRP, NCOA6, FAM47C, CLMN, PALS1, TRAF7, GRHL2, CRYBG2, SORCS2, KLK6, SHISA9, PCGF2, PEG10, PANK2, RNF141, CACNG4, SFMBT1, SCAND2P, LITAF, C20orf96, VIPAS39, PHACTR3, CBLB, DNAJC5,
ANPEP, TOP6BL, NYNRIN, CDS2, TMEM230, PDE8A, OSBPL1A, FTCD, UBE2E2, SMARCE1, JDP2, CASP12, PACSIN3, ZNF592, SLC2A11, FBXO34, TNNC1, NHSL3, DAGLA, CHST6, NLRP10, ALPP, ASCC1, CCDC116, AMDHD2,
JUP, VAPB, TEF, ZDHHC18, CLIC3, PRDX6, DCAF6, LOC157273, LILRA5, STK3, ATRN, ATG14, LINC00540, C3orf36, PSEN1, SCNN1B, SLC16A9, C2CD3, RAP2B, CLEC4C, KCNJ1, FHIP1A, MESP2, HCRT, DOCK3,
LMTK3, PRKAG2, TNFRSF21, AHCY, MRPL49, SBF2, RASSF7, FNDC3B, ANOS1, NCOA3, ADCK5, APBB2, SLC27A1, LOC100506351, GMEB2, MESP1, CRISP2, FIGN, DAOA-AS1, DDX27, IFT140, RGS9BP, MEIOC, ZNF414, ZFTRAF1,
PSMB3, ITCH, XRN2, GSTK1, NRAP, LOC100506827, FAM120AOS, CLDN7, ALDH3B1, NECAB1, LOC400655, COBL, ITPA, CTSH, ERVV-1, DNAAF9, NR2F2, DRC4, SCNN1G, TNFSF18, SPSB3, PRR23E, TRIML1, ZNF252P, SPIRE1,
AMOTL2, SOS2, TH, TMPRSS5, TNFSF15, PSG5, ARFGEF1, ASIC5, RARRES1, RNF207, EIF3H, NT5C1A, QTMAN, KIR3DL1, WNT5A, GID8, MAG, BAG6, NAA40, CBX7, CYTH3, MGC15885, PDLIM1, MRGPRX2, CLBA1,
SP140L, SCD5, ZNF597, RIPK4, FITM1, SPOP, MAX, PKDREJ, SGSM2, ZNF365, MSLN, CARD18, POLR2G, PGAP3, MACROD1, PCK2, MUSK, SMAD1, KLK7, PLXNB1, IGLV3-25, TTTY10, ZSWIM2, DYNLRB2, LOC285627,
SYS1, SPNS2, CTDSPL, LRTOMT, EDN3, SLC41A3, ERBIN, STAU1, PPME1, CHKA, FBXL20, RHOD, LOC440117, IFT52, B3GALT5-AS1, ADSS1, TBX22, PUM1, PLEKHH3, ARHGEF17, LOC100506272, FOXO3, ARF6, UBOX5, IL3,
PTPRS, TMEM51-AS1, BTBD6, PRAMEF12, SEC11A, SLC25A2, GBX2, GRB7, PARD6B, CD163, PARD3B, CORO1B, CSNK2B, EPB41L4A, AQP10, PTPN21, EIF2AK1, NXF5, SNX5, TTPAL, ERBB2, CHMP4B, EZR, TMEM67, SNX6,
TUBBP5, BABAM2, PACS2, MAML2, ACSF2, OPLAH, ROGDI, HMCN2, SLX4IP, HBP1, LINC00472, ZNRF4, KRT16, LOC100506929, CTAGE1, DEFB126, ACCS, LOC339874, FUT9, DCST2, TRAV36DV7, MAF1, BARX2, SLC24A2, CDK15,
PCDHGC5, VGLL1, ARFGEF2, TSPEAR, PTPRA, SPTBN2, TJP3, ESRP1, LINC00479, MIEN1, CLPS, KCNS1

Low expression (150):
ISM1 ENO3 HEXA RGS9 RADIL SNORA71B GPR171 MGC16025 TRARG1 ECH1 HEXA-AS1 TOMM40L BLVRA GTF2A2 GDF2 PABPC5 ST8SIA5 TIMM8A GRM4 PGK1 FAM186B HEATR4 C12orf75 DYRK1B DPP6
LILRB1 NFATC4 LMX1B SNAI1 SRSF7 HSD11B1 TRAF5 NDUFA12 UGT2A3 CAND1 SNRNP27 APOH CASP3 KCTD17 TNNT2 MTR ANAPC7 RTEL1-TNFRSF6B KCTD6 PRKACB METAP2 COXFA4 DEFB123 MSN SELENOF
AOC3 B3GALT2 TIMM17A MASTL SH3PXD2B PRPS1 B3GNT7 SLC26A9 KLHL42 CDKN2AIP RANBP6 GPN3 STAMBP SMC1A CCNT1 BOLA3 RECQL ERVFRD-1 DEFB1 SPAG17 EDARADD ABCB10 CPAP NEU1 SERPING1
AP3M2 SMCP NAA25 FOXP1 LMBR1L CLCA1 ADO IL1RAPL2 RNF138 TMEM131 MGC12916 SPCS3 BRIX1 ARMC5 UBR3 PARP6 OTOR VDAC3 PYCR2 ITPKB GMNN PPP3CC SLC25A47 NOX4 NTMT1
ASH2L EIF4E SUB1 YRDC DEGS1 ACADM COMP GLI1 HEATR9 TBC1D21 LYSMD1 FGGY ANAPC5 CAPN8 CDC7 EEIG2 NDUFAF4 PA2G4 PRKRA RAB18 AMMECR1 LSM1 FEZ1 PNO1 PRADC1
SEC14L5 PIGF RLIG1 UBE2N PIP4K2A ZBTB39 RPL23AP32 SLC17A1 FAM185A MMP12 TAS2R16 WASHC4 DNAJB7 DPY19L1 DNAJC1 CA9 G6PC3 TTI2 INE1 TAMM41 LLPH ZNF479 KLF2 RPS27A KLF10

Gene set: SNU216
Gastric cancer cell line. (BRENDA Tissue and Enzyme Source Ontology, BTO_0004988)
